Structure: P3/4R
Species: Caenorhabditis elegans
Database: Alliance of Genome Resources curated wild-type expression
Description: Postembryonic blast cells for ventral cord motorneurons, ventral hypodermis, vulva, male preanal ganglion; ventral hypodermis in L1
Identifier: WBbt:0004417
Parent terms: is a ventral cord blast cell

Genes expressed here (1):
- plx-2 (Plexin-2): (Nematoda Life Stage, in situ reporter) PMID:22197242
